Organism: Homo sapiens
Source: ChEA3 tissue library, prostate
Content: genes co-expressed with the factor in samples of this tissue

Co-expressed genes (300):
ZNF891, AGO3, ZNF527, ZNF234, RP11-307A17.2, GALR1, ZNF347, ZFP14, MACROD2, ZNF793, ZNF774, RNF125, ZBTB8B, C5AR2, ZNF506, RYR3, ZNF383, ABRAXAS1, ZNF566, CCDC30, FAM227A, DMAC2L, SMAD2, ZNF850, ZNF493,
TMEM236, PCDHA4, ZNF431, ZNF546, PGBD4, NIBAN3, NPFFR1, FAM47E, TRMT9B, ZNF382, MYCBPAP, POU5F2, ALG14, CYB5R5, SLC60A2, NPAP1, CATSPER2, AMN1, ZNF8, TCEANC2, OLA1P3, ZNF667, TEX9, ASPA, ABCA9,
HELB, RPS6KA5, AP4S1, SLC35A3, ZNF568, RP11-169L17.3, ZNF611, TRIM72, NANOG, HINFP, NOTCH2NLA, ODF2L, ZNF562, ZNF713, PDE6A, FAM221A, ALG11, ZNF587, FBXL20, DLEU1, ATP6V0A2, CACNA1A, MAGI2, AL023806.1, PLEKHA5,
SPATA6L, MDM4, ZNF26, C2orf92, ZNF426, CTD-2245F17.3, IGFL4, SLC35E3, GPALPP1, ZNF37BP, C4BPB, USP33, CTCFL, FRA10AC1, ZNF470, ZNF333, HYCC2, TSPAN10, DNAL1, ZNF225, KLRD1, ZNF519, CCDC125, C12orf76, LRRC57,
ZBTB8A, WHAMMP2, MBD5, GABPB2, C4orf36, ERVW-1, KIR3DX1, KLHL6, SLFN12L, MCF2L2, ZDHHC15, TPH2, ZNF670-ZNF695, CTD-2554C21.2, EYS, DTWD1, FRRS1L, ZNF233, SLC27A5, C8orf34, GPR155, FAM241A, AC156455.2, CEP43, WTIP,
NEDD4, ACOT11, THAP6, CCDC171, CTC-281F24.3, AL136097.1, RP11-10O17.1, ZNF268, POC1B, ATAD2B, TAC4, MTO1, OPRD1, FMO5, WHAMMP3, ZNF483, CRYBB2P1, TUT4, ZNF280D, RAD51D, ZNF549, ZNF674, SPN, CCDC122, ZNF200,
ZNF660, LRCH3, ZNF573, NPHP3, SBF2, ZNF321P, SERPINA10, UBXN2A, GDAP2, AKR1B15, KLF8, MPV17L, AK9, ZNF37A, GK5, RP11-455G16.1, MCM9, MORC4, TRAPPC2, RP11-226E21.4, TMEM266, ACTR3C, RNF115, AC008072.1, ZNF790,
ZNF445, CA5A, PFN1P2, DPY19L2P2, STK33, ZBTB25, ZKSCAN3, ZNF101, ATXN3, RP5-1000K24.2, TRIM73, CAPS2, ZNF264, ZNF529, SLC14A2, SSTR2, HLA-DQA1, ZNF708, ZNF587B, ITK, CSF2RA, DAPK2, MED28, ZNF345, ZNF829,
RPAP2, CFLAR, SLC1A6, BCAS4, GTF2IRD2, CEP126, LRP2BP, HYKK, B4GALNT2, LRRC74B, SAG, SPEF2, TYW5, CC2D2A, PCDHGA8, DRC8, DET1, EFCAB6, EFHC1, SHPRH, CYB5R4, MOGAT3, WDPCP, LRIG2, NOPCHAP1,
KIF6, LINC02210, TMC2, RP11-111M22.2, PHC3, MAPKAPK5, ZNF555, FGF13, XKR4, GTF2IP7, CACNB4, SLC7A14, RP11-308D16.2, TTC7B, CSPG4P12, ACSF3, CECR7, PRDM5, TTC34, GADL1, ZNF841, ABCA6, ZNF557, AL596220.1, ANKLE1,
USHBP1, TESPA1, RP11-229P13.2, ZNF814, ZNF85, KIAA2012, SCAI, ORC4, HOOK3, CHST12, EVI5, CA5B, CACNG8, RP11-153M7.3, MIPOL1, RILPL1, AC073333.1, ZNF619, APOL4, ZNF141, GLIPR1L2, ARL17B, KYNU, TIGD1, POLN,
HERC2P5, TCAF2, PPP5D1P, GPLD1, CARD8, NBPF9, ZNF320, SHC4, AP3B2, GIPR, FSIP2, GSG1, TMEM182, HERC2P8, F2RL3, C2orf81, ZFP42, LRMDA, ZC3H12D, PTCHD1, SLC4A8, WDR31, TAF8, TM2D1, ZNF665

Transcription factor: ZNF283 (zinc finger protein 283)
